Organism: Homo sapiens
Source: Enrichr library ProteomicsDB 2020
Set type: proteins with high abundance in a cell line or tissue by mass spectrometry
Resource: https://www.proteomicsdb.org/

Genes (224):
A1BG, A2M, ACLY, ACO1, ACTN1, ACTN4, ADAT1, AFM, AFP, AGRN, AHCY, AHDC1, ALB, ALCAM, ALDH1A1, AP2M1, API5, APOB, APP, ARHGAP39, ARRDC1, B4GALT1, BARD1, BCAM, BCOR,
BLMH, C1R, C2CD2L, C5, CADM4, CAND1, CAP1, CASZ1, CBFA2T2, CCT6A, CCT7, CD109, CDH1, CDH17, CDH2, CEACAM5, CEACAM6, CES2, CLSTN1, CLTC, CNDP2, COL12A1, COL1A1, COL4A2, COL6A1,
COL6A2, COL6A3, COL7A1, COPB2, CSE1L, CSPG4, CSPP1, DDB1, DDC, DHX9, DNPEP, DPP9, DSG2, ECM1, EEF2, EIF3E, ENO1, ENO2, EPC1, ERBB2, EVI5, EZR, FAAP100, FASTKD3, FAT1,
FBLN1, FBLN2, FBXO11, FCER1G, FHIP1A, FKBP4, FLNB, FLNC, FN1, FSTL1, FUCA2, GALNS, GALNT5, GC, GDI2, GGA2, GPC1, GPI, GSR, GTF2IRD1, HSPA13, HSPA4, HSPG2, HSPH1, HTRA1,
IPO5, IPO7, IQGAP1, ITGB8, ITIH1, ITIH2, ITIH3, JAG1, KATNAL2, KDM6A, KNG1, KPNB1, KRT10, LAMA3, LAMA4, LAMA5, LAMB1, LAMB2, LAMB3, LAMC1, LAMC2, LARP6, LATS1, LGALS3BP, LGMN,
LMTK2, LOXL2, LOXL3, LPIN3, LTF, LUM, LYST, MANBA, MANSC1, MAPDA, MATN2, MET, MSLN, MTHFSD, MVP, NAMPT, NAPRT, NCKAP1, NDEL1, NEO1, NGEF, NID1, NPEPPS, NRP1, NUCLEOLIN,
PA2G4, PABPN1, PCDH1, PCOLCE, PCSK9, PDCD6IP, PDIA3, PGD, PHF12, PHF21A, PKM, PLAU, PLOD1, PLOD3, PLTP, PLXNA2, POLI, POLR3H, POSTN, PRAME, PSMD2, PTPRF, PTPRK, PXDN, PZP,
QSOX1, RAB40C, REST, RGL2, RO60, RUVBL1, SDC4, SEMA3C, SENP6, SERPINA1, SERPINA7, SERPINC1, SERPINE1, SERPINE2, SERPINF1, SERPINF2, SIK2, SNX14, SPINT1, SPTBN1, SRCAP, SREBF2, STARD13, TBX3, TGFBI,
THBS1, TINAGL1, TNC, TNRC18, TNRC6C, TPCN1, TRERF1, TTC21B, TUBB, TUBB2A, TUBB4B, TXNRD1, UBA1, USP14, USP40, VARS1, VASN, VAT1, VCL, VCP, VIL1, XPO1, XRCC5, ZBTB2

Set: Mixed PDB:200045 gcpool sdsfrac rep1
